Organism: Homo sapiens
Source: ChEA3, ARCHS4 co-expression library
Content: the 300 genes whose expression follows the factor's most closely across public RNA-seq samples

Co-expressed genes (300):
UBE2V1P11, R3HCC1L, NPAT, PRDX3P1, CRTAM, BYSL, RAD51D, TIMELESS, RP1L1, WDR76, KRT8P39, TRGV8, ZNF500, AP4S1, FOCAD, FBXO48, PLRG1, TNFRSF9, ZNF492, TCF23, PKD1L2, CEP89, ENTPD6, CASP2, ZNF345,
ZNF850, NPFFR1, TRIM73, PDCD6IPP2, PRR19, ADGRD2, NOTO, CASP8AP2, TSLIG3C, INPP5B, ENOSF1, AMD1P4, ZNF674, GPATCH1, CEACAM22P, CA5A, ARL17B, ANO10, LRRC37A5P, EFCAB3, GTF2IP7, OR7D2, TCAF2, FAM221A, HCAR1,
ZNF713, NFE2L1, CATSPERG, ACOXL, BCAS4, SLC52A1, CATIP, MAS1, RPL23AP22, ZNF716, MINK1, TRPV3, PTRH2, PTGES3L, FUT7, TMEM105, ZNF556, MPV17, KIR3DX1, ZBTB8B, XKR5, LCTL, TMEM266, ATXN7L3, PDZD7,
BCL2L15, ZNF793, HERC4, ZNF774, ZNF568, CHAF1B, UQCRHL, FAAP24, FOXL2NB, NUCB1, CDC42BPB, ASB18, MOGAT3, GLIPR1L2, GNB1, ZNF7, ZNF317, RHBG, MCF2L2, ZNF486, ZNF527, CHMP4B, ARF3, ZNF519, ANKLE1,
MORN3, TMPRSS11BNL, RBM17P4, TIGD1, ZNF385C, NUGGC, NDE1P2, PCDHA4, F2RL3, PPP5D1P, HMGN2P46, CCDC122, HTN1, ZNF726, INO80C, SH2D3A, SLFN12L, EPPIN, TERB1, RPL23AP20, IZUMO2, IQCF3, HYKK, P2RX5-TAX1BP3, ZNF665,
CYP27C1, PDE6A, RPL7L1P10, SPATA6L, PXMP4, SPDYE2B, CFAP69, ZNF99, ZNF619, CALML4, DBF4B, ZBTB3, NMNAT1, EFCAB6, PRORP, POLN, ZNF675, PCDHB1, STARD3NL, CABP4, PCDHGA8, SMIM31, GRINA, SLC30A2, CFAP74,
CHRM5, OLA1P3, FAM228B, GALR1, DMC1, CCDC150, KIF6, PLEKHD1, FADS6, FER1L5, WTIP, SKA1, OPA3, AKR7L, PCDHA9, MRPS17P1, FUT1, ZNF396, RPS6P20, NXNL2, ENPP7P4, ZNF8, ZNF891, DIP2A, HINFP,
STPG1, TPH2, PRKACA, MOGS, ZNF431, ZDHHC15, PBX2, SPMIP11, DMAC2L, UBE2D4, GINS3, PKD2L2, SLC14A2, AP5S1, BAG6, EYS, SFXN2, ABCA9, SPACA7, LRRD1, CRPPA, KCTD19, ACTG1P9, DAB2IP, TMEM212,
CIC, PDE4C, PPP1R9B, CFAP92, LHFPL5, RBM4B, TLE5, CYB5R5, ASPA, PTGR2, TRAF7, HMGB1P8, CCNB3P1, TMEM213, WNT9B, SPIRE2, CEP76, APP, FBXO24, ADAMTS7P4, SLC25A45, UPF1, MAP3K15, CXXC1, LRRC57,
MGAT4B, ISY1-RAB43, CEP95, HTR3B, PABPC1P11, MTO1, NIM1K, CASP16P, COX18, HELB, MEIOC, INPPL1, INSL6, PCBD2, TAOK2, RDH13, SLC26A8, ZNF19, DEPDC4, BTBD18, CNBD2, CRYBB2P1, ZNF382, ZNF829, ZNF442,
MMS22L, ZKSCAN3, DNAJC5, ZNF100, GUSBP4, ZNF383, LASP1, CAPNS1, NDUFAF6, ATP1A4, CATSPERB, ARHGEF11, LAMP1, CA6, ATN1, SNX15, CCDC200, POU5F2, LINC02210, SBF1, NACC1, SPDYE21, SCART1, MTFMT, FBXO43,
GANAB, EIF3EP2, CCDC169, PGBD4, MTND4P30, AFG2A, MAGEA10, DNAJB2, GUSBP5, ZNF835, ZIM3, COX6B2, SDF4, APH1A, HDLBP, ZNF101, KLC3, LETM2, TLCD2, CLN3, U2AF2, CNOT12, TMEM116, ZNF233, PLXNB2

Transcription factor: ZNF530 (zinc finger protein 530)
